# regulation of biomineral tissue development

Organism: Homo sapiens
Source: Harmonizome dataset GO Biological Process Annotations 2025
Set type: biological process
Association: gene-biological process associations from curated gene annotations
Measurement: association by literature curation

Any process that modulates the frequency, rate or extent of biomineral tissue development, the formation of hard tissues that consist mainly of inorganic compounds. (Gene Ontology, GO_0070167)

Genes (26):
- AHSG (alpha 2-HS glycoprotein)
- AMTN (amelotin)
- ANKH (ANKH inorganic pyrophosphate transport regulator)
- BMP2K (BMP2 inducible kinase)
- CEBPB (CCAAT enhancer binding protein beta)
- CYP27B1 (cytochrome P450 family 27 subfamily B member 1)
- DDR2 (discoidin domain receptor tyrosine kinase 2)
- ECM1 (extracellular matrix protein 1)
- ENPP1 (ectonucleotide pyrophosphatase/phosphodiesterase 1)
- FBXO5 (F-box protein 5)
- GAS6 (growth arrest specific 6)
- HEY1 (hes related family bHLH transcription factor with YRPW motif 1)
- HEY2 (hes related family bHLH transcription factor with YRPW motif 2)
- NANOS3 (nanos C2HC-type zinc finger 3)
- NBR1 (NBR1 autophagy cargo receptor)
- NOTCH1 (notch receptor 1)
- NOTUM (notum, palmitoleoyl-protein carboxylesterase)
- ODAPH (odontogenesis associated phosphoprotein)
- ROCK1 (Rho associated coiled-coil containing protein kinase 1)
- ROCK2 (Rho associated coiled-coil containing protein kinase 2)
- S1PR1 (sphingosine-1-phosphate receptor 1)
- SGMS2 (sphingomyelin synthase 2)
- SOX9 (SRY-box transcription factor 9)
- TGFB1 (transforming growth factor beta 1)
- TWIST1 (twist family bHLH transcription factor 1)
- TXLNG (taxilin gamma)

Link: http://amigo.geneontology.org/amigo/term/GO:0070167
